Organism: Caenorhabditis elegans
Source: WormEnrichr library Coexpression Predicted GO Biological Process 2018
Set type: genes predicted for the term from their co-expression with genes already linked to it

Genes (107):
act-2, ani-1, apc-1, ari-1.3, aspm-1, athp-2, bmk-1, bub-3, capg-1, capg-2, cdk-1, cdl-1, ctf-4, cup-14, cyk-4, ddx-17, div-1, dpl-1, dpy-28, drsh-1, dsh-2, efl-1, emb-5, ergo-1, eri-5,
fzy-1, gip-1, gon-4, hcf-1, hcp-1, hcp-4, hcp-6, hel-1, him-17, hira-1, hsr-9, icp-1, ifet-1, imb-2, isw-1, kle-2, lex-1, lin-35, lin-53, lin-65, lin-9, mcd-1, mcm-10, mcm-4, mcm-7,
mes-4, mlh-1, mus-101, nasp-2, npp-10, npp-11, npp-19, npp-21, npp-3, npp-5, npp-8, pash-1, patr-1, pcn-1, pig-1, plk-1, pold-1, pole-1, pqe-1, prmt-9, prp-19, prp-31, prp-8, rgr-1, rnr-1,
rnr-2, row-1, rpa-1, san-1, scc-1, sdc-1, set-2, sftb-1, skp-1, smgl-2, spr-5, spt-16, spt-5, srrt-1, swsn-2.2, syf-3, T16G12.6, tba-1, tba-2, tdp-1, tftc-3, tim-1, tlk-1, top-2, ubq-1,
ubr-5, ulp-2, ung-1, wdr-5.1, xpo-1, zen-4, zyg-12

Gene set: mRNA polyadenylation (GO:0006378)
